Organism: Mus musculus
Source: TFLink, small- and large-scale evidence (part 4 of 4)

Targets, continued:
Dnase1l1, Grep1, Fam76a, Cited4, Atraid, Gabre, Psmd12, Mepce, Dennd4a, Ankzf1, Zfp54, Cfap157, Agfg2, Bsdc1, Polr2m, Kif24, Zswim6, Ttpal, Clip1, Rnf10, Metap2, Ppp1r2, Olfml3, Timm29, Mars1,
Kmt2b, Kifc5b, Lmo2, Nkx2-1, Arl6ip6, Uqcrq, Ilf2, S1pr5, Mon1b, Lims1, Lhx5, Mrpl53, Rbks, Cox6b2, Rpl21, Vwc2, Btbd3, Ccnj, Gosr1, Top1, Sox8, Mapk11, Adam5, Aldh7a1, Adgrg6,
Gbgt1, Rbm39, Rab18, Commd5, Tgfbr3l, Akip1, Adat3, Sars2, Tdrd7, 2310033P09Rik, Bnip2, Tmem82, Bag3, Txlna, Slc30a9, Ilk, Stag1, Ftsj1, Acot1, Sfrp1, Map3k7, Metrn, Scml2, Pip4k2a, Cdc16,
Spg7, Mybl2, Pi4k2b, Mllt11, Naf1, Fam20c, Plcd3, Wdhd1, Pdgfa, Nfib, Tmem139, Colec12, Lhfpl6, Zbtb7c, Fam117b, Il34, Tac1, Gm14403, Cdon, Wdr37, Ptpn2, Lsm3, Rbm43, Klhl11, Disp3,
Ntn4, 1810049J17Rik, Rnf141, Smc4, Ubap1, Kdm4b, Ass1, Pgghg, Gsx1, Pemt, Dcdc2c, Galnt9, Tecr, Rflnb, Fbxl9, Amn1, Pinx1, Gria4, Ptger3, Uspl1, Cpt1a, Sema4a, Pou3f3, Dhx15, Lrfn5,
Ahnak, Lrrc4, Kdm8, Rnf5, Azin1, Lamtor3, Dnajc16, Smyd3, Snap91, Ndufs1, Gmnn, Osbpl10, Tmem165, Galnt3, Dusp10, Acot8, Nup50, Sfxn2, Sppl2a, Fam161b, Bche, Lrba, Lrrc71, Emx2, Acsl1,
Mia2, H2bc27, Lpcat1, Exosc2, Fbxo8, Myb, Flrt2, Zrsr2-ps1, Pole2, Zfp574, Pdcl3, Kif2a, Serf2, Xpa, Rad52, Ppp1r12b, Gm42878, Scamp4, D17H6S53E, Inpp5b, Fam89b, Rab30, Ninl, Utp18, Prrc2c,
Kcna4, Prnp, Fam222a, Arnt, Kif13a, 1700018B08Rik, Tor1a, Slc2a8, Ptpn21, Cox19, Sowaha, Eva1b, Foxn2, Ppp1r9b, Pnldc1, Tmem179, Dnttip1, Rbpms2, Adh5, Pnrc1, Ccdc93, Rxylt1, Rapgef1, Tmem208, Camk2n2,
Mims2, Cox6a1, Ints7, Klc3, U2af1, Tor3a, Cnnm2, Nqo1, Fkbp1b, Dpp7, Chrdl1, Wdr74, Akap12, Nuak1, Itpr2, Gtf3c3, Slc25a3, Mbtps1, Trhde, Slc66a3, Snx5, Krt72, Chmp2a, Sec14l4, Add3,
Phf21a, Vti1a, Ilkap, Gnas, Eloc, Cdadc1, Cul7, Insyn1, Tox2, Nop53, Shank1, Asprv1, Myo5b, Skap1, Slc35a3, Gprin3, Gm10190, Nxph2, Gm3667, Mycl, Col16a1, Rufy4, Med15, Pex12, Lrrk2,
Lrriq3, Dlat, Trappc10, Sphk1, Klhl3, Rbm27, Trub2, Gnaq, Pitrm1, Foxa1, Mettl26, Nrp1, Calhm2, Tm2d1, Nlgn1, Rpl18, P4htm, Trap1a, Tspyl2, Mgme1, Trmt1l, Irf1, Rarres1, Sco1, Pms1,
Mcoln2, Tgfbr3, Zfp275, Extl2, Smpd1, Ttc39b, Tspan14, Plekhb1, Teddm2, Aldh1b1, Birc3, Zfp516, Asb15, Dipk2a, Entpd1, Parp11, Hs6st2, Prr13, Dcaf12l1, Nudt9, Flt3l, Tenm2, Prelid3a, Jmjd8, Dtd1,
Chst13, Tfap2c, Tmem150a, Zfp213, Shisa5, Gdpd5, Ccdc137, Cebpzos, Trmt61a, Nrxn1, Agps, Bbs5, Snrpn, Slc3a2, Mecp2, Mff, Paqr3, Ccdc32, Kdm5c, Tbc1d13, Zgpat, Slc47a1, Pdik1l, Ermp1, Ckap4,
Mtcl1, Alg9, Hcfc1, Dnajc5, Gatad2b, Txndc15, Sirt7, Zfp36l2, Cyb5r4, Cd2ap, Trmt10c, Fubp1, Phf14, Mrps9, Atcay, Brix1, Mettl18, Dhdh, Sephs1, Tlcd5, Zfp9, Cntln, Socs5, Syndig1l, Mapk12,
Elp4, Sox17, Pten, Mplkip, Gpr137c, Epg5, Sf3b6, Zbbx, Msrb1, Bckdhb, Dock1, Fibcd1, Shb, Clcn5, Abhd12, Sycp1, Ppp1r26, Tbkbp1, Oxtr, Rps27, Atp5mk, Ssb, Pkia, Prcd, Cripto,
Aco1, Slit1, Rexo5, Tmem144, Acy3, Dhx16, Tlcd2, Safb, Alkbh8, Etv5, Syne4, Bbx, Trp53i13, Cntnap5b, Zfp438, Mib1, Pcbp2, Syt4, Cd59a, H2az2, Grn, Kbtbd6, Hsf2bp, Ccdc38, Dgkz,
Lrp6, Rps6, Dctd, Fhit, Rps6ka6, Tmem86a, 8030441M13Rik, Nub1, Ptpa, Gorasp2, Smarcd2, Dda1, Kifbp, Cxcl12, Lrrc7, Timm8b, Gm10837, Nsun3, Pelp1, Tsku, Rbm45, Zfp397, Fbxo10, Pop4, Elmo3,
Prss35, Tfcp2, Slco5a1, Cdc42ep3, Zfp251, Phc2, Hmg20b, Ephx2, Prr36, Nif3l1, Tmem130, Pmpca, Tmem88, Apeh, Smim10l2a, Ppp6r1, Sv2c, Smc3, Stat3, Map3k10, Hoxa7, Plbd2, Ccnf, Sparc, Bmp8a,
Carf, Selenok, St13, Ak6, Ndst3, Arhgap1, Rab5if, Ttc12, Nop56, Shld2, Ergic2, Tvp23a, Mipep, Gm9922, Prpf40a, Gramd1a, Zc3h3, Swsap1, Atf6, Haus6, Mafa, Neil1, Mier2, Sp1, Ric8a,
Tmem209, Psma8, Plppr5, Sgsm1, Txndc5, Sh3gl3, Zfp101, Vps39, Lsm6, Fancd2, Rxrg, Ubald1, Camk2d, Dusp18, Smad6, Chrm2, Ctdsp2, Dctn5, Fam149b, Shpk, Qser1, Gm26938, Dnajc30, Med8, Hsd17b12,
Pbx1, Prkrip1, Marchf10, Rell2, Ecscr, Kdm1a, Ano8, Ccdc51, Cdkn1a, Sorcs2, Itpkb, Tigd2, Hand1, Frmd8, Gnptg, Slc35g1, Pax5, Nek11, Grid2, Rps19, Anapc16, Atg13, Mthfd1l, Sfxn4, Tusc1,
Rapgef2, Rrp8, AU015836, Slc7a6os, Gdf1, Clec4g, Daxx, Ppp1r10, Ccno, Ubl5, Zfp935, Zw10, Lrrc46, Ccm2, Wnt3a, A930002H24Rik, Trim28, Adgra3, Hemk2, Sp6, Naa60, Gtf2ird1, Chst2, Rsrc2, Rspo3,
Zfp622, Mrap2, Lrrc34, Lag3, Zfyve9, Mapk6, Hapln2, Irgm2, Fam53c, Urb2, Zfp128, Tars3, Lrfn2, Sec61b, Adam19, Cep57, Rab40c, Atg4c, Tcf7l2, Slc25a15, Npm3, Ldb1, Idua, Msl2, Shq1,
Mms19, Skp1, Apbb1ip, Zfand3, Mast1, Tbx2, Ccdc159, Igf2bp3, Slc43a2, Clgn, Rab1b, Hdac1, Pdha1, Ptbp3, Ubxn2b, Yipf6, Zfp449, Rpa3, Prelid3b, Vwa8, Galnt6, Hps6, Atp1a1, Gemin2, Ints9,
Kctd4, Parp6, Lias, Pxylp1, Ift46, Dvl1, Kansl2, Tial1, Cntn4, Trappc6a, Pam16, Kifc3, Mtx3, Vangl1, Cyb5r2, Pitpnm3, Zfp119b, Akap11, Proser1, Snw1, Erh, Kpna6, Ccdc85c, Pcbp3, Dnajb6,
Unc50, 2310061I04Rik, Snrpd3, C1galt1, Lrr1, Etf1, Coa4, B4galt1, Sugp2, Cdc40, Tmem215, Dcaf7, Trappc8, Aurka, Mei4, Mad2l2, Ino80e, Atad3a, Dennd2d, Ciart, Tfcp2l1, Ankrd40, Kank1, Prkch, Prdm5,
Tafa4, Mettl16, Ddias, Cfap206, Rgp1, Ribc2, Msh4, Sema6c, Mafk, Kdsr, Ubl3, Tspyl5, Sdha, Spata7, Ptprg, Ndufb9, Edn1, Cfap299, Timcc, Asphd1, Gcc2, Zmynd8, Hyal2, Xrra1, Ercc3,
Rab28, Ergic3, Dedd2, Rpusd1, Cd40, Efcab9, Natd1, Dennd2c, Coro2a, Stk25, Stat5b, Slc24a1, Fgfbp1, Zfp46, Arfrp1, Ttc17, Iqgap3, Ddx50, Zc3h6, St6galnac2, Rcc1l, Dap3, Chmp1b2, Prxl2a, Zfp36,
Coil, Acd, Mks1, Tmem271rt, Riox1, Arl6ip4, Lamc2, Exoc5, Mcm2, Gtpbp10, Ebag9, Gps2, Zfp37, Polrmt, Gpam, Efcab7, Magee2, Tmem35b, Acad12, Mblac2, Gnpda1, Cux2, Unkl, Ap2a1, Xaf1,
Hs3st3b1, Mal2, Kpna3, Taok2, Cspg4, Dcdc2b, Epha7, Rtraf, Ywhab, Otx1, Ovca2, Scnn1b, Ankib1, Tdh, Cinp, Pbx3, Reep4, Mpzl2, Marchf5, H3c1, Zfp280d, Eif2s1, Bbs10, Git1, Rwdd3,
Lpcat3, Dolk, Zfp91, Mtfr1, Chpt1, Gcnt2, Chfr, Nppb, Imp3, Ggact, Snapc4, Rpsa, Asb3, Trappc13, Plod3, Junb, Tert, Jph3, Ddx49, Zranb3, Clip3, Papolg, Dvl2, Fnta, Gpr135,
Pcbd2, Lamb1, Rras2, Hoxc9, Col12a1, Mtres1, Zdhhc2, Zfp667, Gm37240, Fbxw11, P4ha1, Meak7, Stxbp3, Tmem64, Fam168a, Trmt9b, Hspa13, Setdb2, Ints10, Cand1, Csrnp2, Apc, Fgf18, Tmem106c, Hif1a,
Nsmce1, Tlnrd1, Btg1, Nkx6-2, Bag1, Slc30a1, Nr4a1, Nasp, Lap3, Timeless, Vrk1, Pabpc6, Zfp426, Cisd2, Zfp764, Cdv3, Glb1, Smarcc1, Cenpe, Ccdc3, Taf8, Lmnb2, Mrpl57, Rdh14, Nat10,
Gad2, Mcam, Birc2, Taf6, Ppp4c, Stim1, Ccdc174, Slc22a20, Rbm48, Gpsm2, Sh3tc1, Upp2, Ptrh2, Eif3g, Uchl3, Moap1, Cfap52, Elf4, Arl3, Pold3, Pkp4, Tepsin, Ptpn9, Gas7, Wdr77,
Cltb, Washc4, Tpmt, Afg2a, Slc38a3, Nhsl2, Zfp316, Chtf18, Cenpv, Otub1, Zfp276, Acyp1, Taf1a, Gm49342, Klf3, Cda, Efnb2, Nle1, Gnai1, Rfc2, Hfm1, Sik2, Zcwpw1, Tbcc, Rap1b,
Ctdnep1, Sh3pxd2b, Irf2bpl, Meioc, Dagla, Ccnd1, Mgat1, Thoc7, Cox20, Mlec, Mxra7, Hectd4, Nfyc, Wrnip1, Ncapd2, Il17rb, Kif22, Mrm3, Itprip, Atp9b, Cend1, Appl1, Ipmk, Abcd3, Fcgbp,
Tcf3, Slc35a5, Wdr5, Mtss1, Ecel1, Epha6, Mvb12a, Tmem168, Raver2, Efcab14, Abhd17c, Ipo5, Appl2, Srrm3, Nipa2, Ndufa11, Ncdn, Brox, Fbxo30, Plscr3, Dgkd, Ubxn7, Retreg3, Snrpb, Agap1,
Nr1h3, Dmxl1, Senp8, Zkscan16, Gm14326, Best1, Myadml2, Snx15, Limd2, Gak, Ccnq, Tceal9, Acvr1, Pim2, Fbxo25, Arhgef4, Tmem119, Cd276, Xrn2, Arl1, Lix1, Chmp4c, Cops5, Bop1, Fkbp3,
Wdfy2, Aox1, Tomm40, Rnf181, Pth2r, Galnt10, Ythdf3, Adprhl1, Supt16, Ngef, Wdr45b, Znhit3, D8Ertd738e, Sdc2, Pttg1ip, Cux1, Mknk2, Slc35d1, Pigq, Men1, Clasrp, Eid1, Rxfp2, Zfp512, Med14,
Vcpip1, Polr2c, Abca1, Aunip, Eml6, Cacng1, Sik1, Snu13, Med7, Tsg101, Trim17, Lnpep, Pnp, Gnaz, Unc5d, Bace2, Sema5a, Zfp998, Rhou, Thsd7b, Trpc4ap, Spata3, Aebp2, Cpsf3, Tmem161b,
Fam13b, Cyth1, Mad2l1bp, Frg2f1, Prr19, Pold1, Gdf7, Arhgdig, Taf4b, H1f4, Zfp799, Ulk1, Relt, Pcf11, Mtg1, Pcyt1a, S100a16, Fxyd2, Rab3gap1, Scly, Acap1, Pbdc1, Hnf1b, Arrdc1, Dnmt1,
Golga7, Synpo, B3galnt2, Maea, Phf5a, Zfp236, Rbm14, Plekha8, Bnc1, Ucp1, Nosip, Tpd52l2, Mnmip1, Emg1, E2f8, Disp2, Mtf2, Wdr35, Asxl3, Mul1, Mob3c, Trpv2, Nhp2, Dhx36, Amz1,
Nanp, Slc6a6, Ptrhd1, Sp4, Nck1, Ltbp2, Zim1, Ankrd17, Rad54l2, Map10, Arvcf, Ift52, Gfi1b, Fcho2, Gins2, Commd6, Radil, Mettl3, Pcolce, Mrps18a, Cers2, Cdc42bpa, Rpl4, Zfpl1, Fam72a,
Nudcd2, Ncoa5, Reln, Ndufa13, Rab12, Calr, Zfp592, Ttc39d, Gtf2a2, Trim67, Gdf9, Nkap, Chac1, Maneal, Arcn1, Obsl1, Sod2, Fbxo16, Rita1, Eif4g3, Tbca, Elf1, Rtf2, Tulp4, Rprd1a,
Ago1, Gm49486, Gcn1, Cpsf1, Map2k7, Mzt2, Prelid1, Lrrc14, Cplx1, Rps28, Ccdc85b, Supt4a, Ccdc71, Parm1, Nom1, Capn10, Prr15l, Sowahc, Mtmr2, Scarf1, Prrg3, Rnf144b, Smim8, Commd3, Pacs2,
Tspo2, Srp9, Wwtr1, Ddx3x, Snx16, Tnfaip8l3, Elovl1, Lsamp, Btbd9, Zfp740, Ddx31, Fam117a, Ntrk2, Rb1cc1, Eef2, Arhgap17, Pus3, Cops4, Zfp87, Enox1, Arhgap10, Chd9, Stbd1, Tbcel, Mettl9,
Stard7, Il17rd, Stxbp1, Zbtb5, Nmral1, Dmap1, Psmc3ip, Rbm26, Cntn2, Ntn1, Myd88, Xylt2, Prim1, Ube3b, Txndc16, Hspa1l, Cnot7, Ccdc18, Mmachc, Snrpd2, Ppp1r15a, Flvcr2, Lpin1, Surf1, E030030I06Rik,
Angptl2, Mbd5, Trap1, Zbtb2, Arl4d, Sh2d3c, Tjp1, Rnpc3, Col24a1, Ier3, Nr2c2, Mdh1b, Rnaseh2c, Esrrb, Gstt3, Fstl5, 5730522E02Rik, Wdr90, Mnx1, Stk38l, Ctbp1, Plin5, Gpc4, Mrm1, Wdsub1,
Eif5b, Atp11b, Dclre1b, Anxa5, Zfhx3, Meis1, AU041133, Ate1, Pcyox1l, Eya1, Wnk4, Mttp, Rce1, Phlpp1, Ythdf1, Dipk1b, Ints13, Pou6f1, Agpat1, Gucy1a2, Slain1, Prodh, Nr2f2, Mms22l, Grb7,
Abcc1, Ddn, Ctxnd1, Gp1bb, Nudt19, Cdiptos, Cpsf4l, Phlda3, Ormdl1, Mmut, Tesmin, Rpp14, BC024978, Ccdc124, Klhl9, Rabif, Steap2, Afap1l2, Htr5a, Mcmbp, Upf3b, Epb41l1, Mycbp, Gm19426, Exosc7,
Ddrgk1, Rimklb, Patl2, Ccnb2, Cenpi, Alox5ap, Insig1, Palld, Eif1a, Gabra2, Atp8b5, Enkd1, Mkrn2, Capza2, Dag1, Gmcl1, Fam120c, Dram2, Tnfrsf1b, Cdca2, Inca1, Mphosph9, Nusap1, Zdhhc12, Sbk2,
Gm28778, Map3k6, Metap1d, Ppm1a, Htr1d, Adtrp, Ache, Gen1, Rnps1, Actg1, Trmt5, Polr1d, Gatc, Pclaf, Sumf1, Akap17b, Tmem235, Pgbd1, Birc6, Zfp607b, G0s2, Zfp609, Bean1, Ranbp2, Dcaf5,
Card10, Irak1bp1, Ihh, Cstad, Ptges3l, Wdr38, Crk, Galns, Zfp345, Maml1, Ube2r2, Phf7, Aasdh, Med29, Mrps6, Mipol1, Pabir1, Mtf1, Atp6v0a1, Man1a2, Trpv1, Ppp1r3e, Dnajc1, Ssr2, Zfp606,
Wnt3, Nsrp1, Cilp2, Nppc, Eif1ad, Pdlim2, Atxn3, Tysnd1, Fancf, Gm42688, Clip2, Pnn, Fastk, Lgals8, Znfx1, C2cd2, Apba3, Strip2, Ntm, Plekha2, Ipo9, Cbx2, Ddx46, Zbtb6, Edem2,
Bod1l, Zfyve21, Nufip2, Uck1, Zfp60, Vps11, Med24, Sptbn4, R3hdm1, Prpf19, Kit, Spata2, Ank2, Fam131a, Rpl35, Ncoa4, Krit1, Rab14, Gpr75, Cstf2t, Catsper2, Rp9, Slc39a8, Pgam5, Daw1,
Kcns2, Bmal1, Efhc1, Eno4, Upf2, Pigs, Slc36a4, Actr10, Atp5me, Yme1l1, Tuba1b, Taf1d, Fam53a, Kif2c, Mrpl42, Cdk5rap3, Perp, Lars1, Amdhd2, Bsn, Tmem69, Cyb5rl, Ttc7, Desi1, Pagr1a,
Dlg4, Tctn1, Llgl1, Csgalnact1, Ppp1r14a, Drc5, Tekt3, Ccnt1, Rnft2, Nfe2l2, Pdlim5, Sort1, Kdm6a, Drg1, Slc25a12, Zfp212, Micall2, Scap, Pmm1, Map4k5, Ccdc12, Mtfr1l, Zfp958, Zmpste24, Prepl,
Exosc4, Cdc37, Prpsap2, Hemk1, Tph1, Smox, Dusp9, Eif1ax, Parp8, Adamts17, Gata6, Cox7a2, Eif3j1, Prdx1, Rxrb, Fiz1, Ppp1r14b, Tshz2, Naa10, Syncrip, Slc39a6, Hs3st3a1, Hspbap1, Ccdc138, Mien1,
Lage3, Btbd6, Supv3l1, Pdia5, Stk26, Pih1d2, Slc7a10, Ccdc66, Smtnl2, Olig2, Trim14, Gclm, Rexo1, Tmem184b, Gprasp1, Tulp3, Tmeff2, Ascc3, Fancm, Sim2, Cdc42se1, Vamp1, Serpini1, Zbtb11, Efnb1,
Bmp7, Srsf12, Ednra, Brpf1, Serhl, Glul, Tnfrsf23, Rabggta, Skic2, Mrpl17, Prkcd, Ankrd2, Rbx1, Cox7c, Snhg16, Kif1a, Cfap210, Prpf39, Trpm8, Mctp1, Kcnq3, Amd1, Braf, Lpin3, Fry,
Smpd3, Nsun6, Zfp354b, Mdh2, Slc35h1, Vps8, Cep20, Cdkn2c, Trim52, Rfx4, E2f4, Dele1, Ccdc60, Pter, Serp1, Gnb1l, Suclg2, Plppr2, Abca8b, Celf2, Prr15, Zfat, Usp45, Ebna1bp2, Usp30,
Gpx4, Mtrf1l, F8, Dhps, Htr1f, Rnft1, Adgrb1, Tenm4, Tmem40, Stx17, Tasor, Kifc2, Cdk20, Pakap, Cast, Cog6, Rbm5, H2bc4, Gtf2e1, Nr2f1, Hes5, Pgpep1l, Dnajb9, 4833439L19Rik, Iffo1,
Prrt1b, Ube2h, Sp7, Prss27, Cacna1b, Fndc11, Cdk14, Xrcc2, Bhlha15, Cask, Ncs1, Nxph1, Hinfp, Fbxo27, Lrriq4, Sumo3, Septin8, Fbxo7, Poln, Sfrp5, Dapk1, Lnx2, Ptpdc1, Hdac11, Tob1,
Rpl11, Pdp1, Unc80, Tmcc3, Zfp462, Drap1, Nelfa, Slc25a23, Abcg1, Fam217b, Mcf2, Cebpg, Hoxb9, Gabpa, Nfia, Mrpl19, Gabpb2, Nop9, Gpatch4, Syngr1, Ube2z, Rpl39l, Ilf3, Plxdc1, Tead2,
Igsf1, Sbf1, Abca14, Gm2237, Sfpq, Ndufa2, Rem1, Spata20, Rpl37a, Fgl2, Sap30bp, Tedc2, Tdrd12, Tcea1, Cdh6, Tmem54, Ercc8, Gnpat, Mymx, Got2, Proser2, Commd7, Zfp948, Ten1, Gfra4,
Naa80, Prrg2, Slc22a21, Ttc34, Cck, Prom1, Uqcc5, Cep89, Ostf1, Arf1, Tor2a, Dhodh, Rc3h2, Myo9b, Cep44, Mrps5, Sox12, Zfp652, Bfar, Fmo5, Shprh, Lhx1, Rara, Orc4, Anapc7,
Ppp1r11, Nudt6, Hspa8, Slc68a2, Haus5, Slc29a3, Utp6, Decr2, Sh3bp1, Dbn1, Dnali1, Sec16a, Snrpg, Lca5, Bak1, Ss18l1, Gemin6, Tom1l1, Btbd1, Hsph1, Zfp768, St8sia5, Plpp1, Rerg, Aplnr,
Ajuba, Atp5f1a, Ggt6, Rps6kc1, Tollip, Smurf2, Sema4c, Med25, Map2k1, Rilpl1, Chp1, Nudt2, Smurf1, Sec23ip, Nudt21, Dnaaf5, Ipp, Trpm5, Ubr7, Nr2f6, Ehmt2, Kcnk10, Mafg, Zswim4, Large2,
Arg2, Atad2b, Foxd1, Slc38a4, Ism1, Wdr81, Mmp28, Iqgap1, Pcnx2, Slk, Rhbdl1, Prr16, Arpc4, Kansl3, Josd1, S100a6, Snrnp25, Slf1, Slc24a3, Stac, Hoxa4, Nipal1, Dpf1, Thra, D630045J12Rik,
Gpc3, Snupn, Ctdspl2, Atxn7l2, Slco3a1, Cul3, Dnajc8, Fscn1, Nob1, Set, Ppp1r35, Vps13a, Hyal1, Ippk, Sox21, Cyb561a3, Arhgap24, Loxl3, Syf2, Grhpr, Arid4a, Fmnl1, Sirt6, Btbd7, Pate2,
Rassf4, Rtbdn, Myo9a, Asrgl1, Cox4i1, 9130230L23Rik, Dmc1, Map2k4, Cmtm4, Atp10d, Deaf1, Nbeal1, B4galt5, Gfra2, Elf3, Vav1, Pspn, Cacnb2, Ccdc28a, Iqch, BC025920, Lin28a, Eri1, Usp48, Gm21974,
Stk35, Sulf1, Smc5, Arfgef3, Yars2, Etv6, Myo1b, Acbd5, Slpi, Tal2, Rsbn1, Dync2i1, Gstk1, Them7, Champ1, Pdk1, Bin2, 4933428G20Rik, Ccdc33, Cpne8, Spmap2l, Plekha7, Bmerb1, Azi2, Sestd1,
Tulp1, Naa12, Psmb5, Dpysl5, Pum3, Mab21l3, Ncbp2as2, Ndufaf3, Idh3g, Atp6v0a2, Ttc8, Nomo1, Rims1, Mlf2, Kcnmb4, Zfp941, Gmfb, Ciz1, Zfp28, Piezo1, Sec24c, Ccdc61, Nek6, Ganc, Mesd,
Paqr6, Dnlz, Bcl2l12, Ets1, Qrfpr, Rcor3, Tpp1, Vcpkmt, Garin5a, Lpar2, Dnai4, Extl3, Baiap2l1, Akr1e1, Dstn, Sf1, Rps4x, Hoxa2, Mrnip, Slc39a11, Sh2b1, Eif2a, Ina, Slc41a1, Syn1,
Actr5, Csdc2, Ints6, Tmem268, Malsu1, Cbfa2t3, Dnajc9, Itpripl1, Ip6k2, Zfp260, Gtpbp4, Tm6sf2, Impdh1, 6820408C15Rik, Rab3d, Wwc2, Serinc2, Aldh3b1, P4hb, Rbm6, Abhd16a, Ccng1, Mrfap1, Cdkal1, Smoc2,
Agl, Pot1a, Dpy30, Ptcd3, Brd9, Gramd1b, Rfc3, Nfkbid, Sun3, Atp11c, Khk, Lbhd1, Qtgal, Syngr2, Tmem43, Fpgt, Triobp, Schip1, Gata3, Lrrc75b, Mc3r, Tcf12, Tnfrsf10b, Lypd3, Isyna1,
Gm42791, Dcaf10, Mark3, Fabp3, Sf3a2, Kbtbd7, Proser3, Psmg1, Tmem106b, Bag5, Arrdc2, Ptpru, Nphp4, Bag4, Ube2e1, Ect2l, Dnah17, Bid, Jam3, Adap1, Chad, Grpel2, Nanos1, Klc1, Msmo1,
Tcf7, Atp2c2, Ndfip2, Cyct, Nrg4, Prrt4, Rps10, Srsf10, Slc6a19, Haus8, Hspe1, Ago4, Csnk1d, Tmem230, Rdh11, Rab27a, Fn1, Kcnip3, Cpne3, Slc25a46, Mfap1b, Zfp655, Phldb1, Dnajc18, Tbc1d31,
Atg7, Rhebl1, Tmem183a, Ehd3, Slc2a1, Alg11, Ephb2, Tns3, Grik5, Rab11fip4, Sgsh, Crls1, Nrsn1, Arpc5, Afap1l1, Ccdc107, Ripk3, Nme1, Gm21411, Usp9x, Pdcd6, Rnf6, Nutf2, Crnkl1, Adamts15,
Pgf, Axl, Cbll1, Eaf2, Atg9a, Cep170, Lmna, Scube3, Letm2, Bud23, Pex26, Vapb, Rbm8a, Atad5, Cdca4, Zdhhc9, Chchd7, Tgfbrap1, Gzmm, Dmac2, Vwc2l, Robo1, Wdr76, Haspin, Thumpd2,
Efcab11, Snhg11, Sephs2, Rps13, S1pr3, Bag6, Atp13a2, Il1rap, Erlin1, Dpp3, Isy1, Ebpl, Ttn, Lsm14a, Vps18, Cdkn1b, Gm12830, Homer1, Hipk3, Nfat5, Coa8, Usp12, Tbx20, Pex1, Cfdp1,
Cep120, Dmrtb1, Ccp110, Hoxb13, Get3, Zfp868, Lnpk, Dnajb5, Neurod2, Adm2, Fsd1l, Erfe, Kcnh2, Zswim8, Cxadr, Gopc, Lrrc73, Pgp, Arhgef39, Tgm1, Matcap1, Gtf2f2, Sipa1l3, Eno2, Nfyb,
Cnpy4, Cars1, Rnf168, Ddx24, Hnrnpul2, Vasn, Osbp, Il1rapl2, Unc5a, Cfap54, Ngly1, Rmnd5b, Zwint, Bmi1, Map7d1, Senp6, Supt6, Asf1a, Ascc1, Il13ra1, Cdk4, Eif3m, Apobr, Rbm33, Rnd2,
Zc3h15, Isca2, Slf2, Sec11a, Fimp1, Arf5, Clstn3, Klf13, Zfp160, Cant1, Slc17a9, Cdc25b, U2af2, Nphp3, Xpr1, Pomgnt2, Grb14, Clcn2, Kcnma1, Hdac8, Tctn3, Cmss1, Pitpna, Rnf207, Itfg2,
Zfp420, Brat1, Atpaf2, Abhd10, Catsperd, Fuca2, Kank3, Trpt1, Pacsin3, Smim26, Naxe, Dnajc21, Sae1, Ric1, Rad23b, Gm5113, Frat1, Pex13, Mef2b, Nsd1, Ripk2, Arhgap35, Runx2, Sdk2, Fam193a,
Strap, Crybg2, Rbp4, Apoe, Mrpl4, Uck2, D5Ertd579e, Rsbn1l, Nrbp2, Sec63, Ndufs7, Chdh, Ppp3cc, Rmdn1, Mgat5b, Cyc1, Aggf1, Slc1a6, Ctnnbip1, Hlf, Slc45a4, Cep70, Rassf10, Setbp1, Pigk,
Gm43738, Rpap1, Ptgr1, Gpr153, Trappc9, Gmfg, Eef1b2, Slc6a17, Zc3h7a, Dnajc10, Arfgap2, Tzmp1, Oprm1, Bcl10, Tfe3, Nrarp, Prickle3, Arhgap28, Rnf19b, Hrh2, Kctd9, Slc48a1, Lima1, Tbccd1, Zfp235,
Ears2, Fzr1, Manf, Faim, Isl2, Rgl1, Tmem175, Ca12, Chek2, Ydjc, Gatd3a, Cd55, Oxct2b, Tnfaip6, Mob3a, Tstd2, Srcin1, Ccdc62, Ccdc92b, Ppp1r12c, Arhgap26, Smg9, Rcsd1, Fstl1, Sez6,
Nr3c2, Ankef1, Mrps30, Phactr3, Hdlbp, Ptbp1, Dip2b, Fndc10, Gm29609, Xpnpep3, Oscp1, Ppargc1b, Cpm, Twf1, Prkag3, Ddx27, Ndufaf5, Slc25a51, Pum1, Lmbr1, Mmp9, Entrep2, Col4a4, Pex14, Gnat1,
Ranbp9, Spock3, Arl5a, Sod1, Fh1, Igsf9, LTO1, Cactin, Faim2, Syt11, Arx, Mrps17, Zkscan4, Tm4sf5, Mbnl1, Scg3, Hspb9, Tcerg1l, Heatr1, Nus1, Ifitm7, Gmppa, Enox2, Hmgxb4, Timp3,
Usp40, Dnttip2, St14, Rcn2, Tspan4, Ccnb1ip1, Gadd45b, Prrg1, Rpf2, Cltc, Ap1s2, Pofut1, Six2, Tomm6, Hycc2, Tspan11, Tmem120b, Ttc9b, Vps29, Cyp39a1, Gstcd, Pierce2, Prr7, Tcea2, Rpl35a,
Klhl8, Elp2, Fxr2, Zfyve26, Galnt2, Mkrn3, Myom3, Ikzf3, Mtmr9, Mrpl49, Fggy, Mettl13, Cyria, Egln3, Rad1, Fam120a, Nr1h2, Palb2, Rbm11, Sox9, Acvr1b, Mfsd2a, Hdac5, C2cd4b, Sigirr,
Asb1, Phf8, Parp14, Mycn, Ppp1r42, Tmsb10, Zfp804b, Mrc2, Orai1, Fhod1, Nfatc2, Fuca1, Erich1, Rab42, Zbtb9, Gspt2, Ptp4a3, H2ac22, Ngrn, Nrgn, Pole3, Klhdc2, Trim47, Sar1b, Fam241a,
Nae1, Polr3g, Nell2, Zbtb43, Uqcc1, Zfp583, Septin10, Lix1l, Zbtb44, Tsc2, Csgalnact2, Zfp708, Tpr, Acot9, Trrap, Faap20, Pstk, Dclre1a, Zzef1, Cttnbp2nl, Egr4, Atp8b3, Sirt3, Atp1b3, Mospd1,
Klhl12, Maip1, Nudt18, Chi3l1, Rfx7, Cmpk1, Fam98c, Slc4a7, Loxhd1, Ust, Hcn4, Eif3k, Nbl1, Atp6v1c1, Rab8b, Zfp94, Lpcat4, Ctf1, Ets2, Bmyc, P2rx2, Bhlhe23, Gatad1, Ttyh3, Rpl7a,
Mpz, G3bp2, Atox1, Ctsb, Ntaq1, Vma22, Stx1a, Cdan1, Calcrl, Podxl2, Akap9, Nudt22, Abcc4, Hnrnpa2b1, Zfp1008, Map1a, Lyset, Morc3, Efna4, Maf1, Nln, Fbxl16, Gm10941, Grwd1, Kiaa1522,
Vegfb, Tmem220, Cdx1, Ppp4r1, Cipc, Sox5, H1f2, Duox2, Ap2m1, Notch1, Tmem121b, Phka1, Pex3, Ece1, Trpc3, Npc2, Tnfrsf22, Tax1bp3, Slc7a7, Atp6v0b, Rdh13, Tbc1d1, Vav2, Hook2, Zcchc2,
Cfap221, Tspan12, A330017A19Rik, Trdmt1, Slc39a14, Syk, Relch, Ttc39c, Spag6, Riiad1, Clns1a, Mycbp2, Ext1, Swi5, Dot1l, Mroh5, Mtmr1, Josd2, Pecr, Knstrn, Cct6b, Dennd10, Armc1, Tbx15, Renbp,
Zcchc24, Fndc3b, B4galt7, Eif4a1, Ring1, Birc5, Xrcc5, Dus4l, F2rl1, Iffo2, Rusc2, Arrb2, Usp3, Plcb1, Sdhaf3, Pkig, Rab22a, Hrh3, Cd47, Ano6, Dhrs11, Pip5kl1, Hdac10, Slc1a1, Dhx34,
Yipf4, Tiparp, Plpp3, Iscu, Zscan2, Plekha6, Cyp4f17, Cs, Bckdk, Ankrd10, Efl1, AU040320, Dgkq, Tst, Kcnd1, Slx4, Ano10, Terf1, Sack1e, Mtif2, Ston1, Zfp41, Vstm2l, Tpd52l1, Tc2n,
Ndufaf8, Anp32e, Ddx39a, Arsk, Ccnt2, Pde4a, Zswim7, Cdin1, Aamp, Gm29427, Aida, Smg8, B3gnt7, Gpatch2, Runx1t1, Ift122, Trp53inp2, Niban2, Pogz, Cyb561d1, Mrpl43, Arhgap23, Gabrb3, Zic5, Plekhm2,
Trappc14, Atg4b, Slc12a8, Map3k21, Golph3, Tfap4, Tbce, Actb, Zfp697, Prss39, Stra8, Camta2, Nmnat2, Zfp346, Sdad1, Zfp62, Bod1, Serac1, Nckap5, Papln, Abhd17b, Slc29a2, Rps27a, Pgk1, Pphln1,
Fut4, Son, Pradc1, Gnai2, Dll4, Zscan25, Dppa2, Pnpla6, Fundc2, Chek1, Sybu, Tcf15, Med22, Iglon5, Tjap1, Fut10, Numbl, Maoa, Rhoj, Srpk1, Nupr1, Tnfrsf1a, Akap8, Mical1, Gm9903,
Cntnap5c, Rbmxl2, Doc2b, Pianp, Cyp2s1, Spats2, Pkp2, Hlx, Eno1, Pltp, Mrps11, Ykt6, Sinhcaf, Golga5, Capn2, Zbtb8os, Ssr1, Gpt2, Zfp267, Tceanc, Hs1bp3, Rcn3, Prtn3, Mbtps2, Ccdc42,
Gltpd2, Mocs3, Myg1, Fpgs, Uros, Tbc1d4, Oaz2, Cfap97, Slc30a5, Ylpm1, Syce2, Ei24, Zscan21, Zfp446, Irs3, Atp6v0c, Ak3, Slc9a3, Chrdl2, Igfbp2, Cep63, Vps25, Nkx2-2, Myrf, Usp5,
Rgs19, Cog3, Osgepl1, Slc14a1, Prkar2b, B2m, Ptcd1, Gpc5, 4930519P11Rik, Atp2c1, Qrsl1, Map3k2, Map3k4, Zfp365, Klf4, Gemin4, Alkbh7, Mllt10, Gsto1, Tmem41a, Fadd, Mtpn, Prkab1, Crabp1, Tmem237,
Smn1, Endov, Barhl2, Atp5mf, Gm14418, Ppp1r1a, Kcna2, Gspt1, Hpgd, Prpf31, Ftl1, Ctsa, Eps8l2, Drc2, Zpr1, Pla2g2c, Acot4, Cetn4, Pcdhac2, Ddhd2, Zfp454, Cdca5, Pla2g4e, Timm10b, Iqgap2,
Bmf, Runx3, Fcho1, Emc6, Wdr33, Dcaf1, Ap1g1, Slc33a1, Fndc5, Cmc1, Klf9, Taf5, Rint1, Tubgcp4, Pigx, Cycs, Erlin2, Negr1, Lrpap1, Ctr9, Snx1, Stx4a, Krt18, Nt5dc3, Mrtfb,
Nipal4, Slx9, Tceanc2, Zfp142, Hnrnpk, Cpt1b, Csmd1, Ctxn2, Nploc4, Jmjd7, Spcs3, Nrp2, Sarm1, Gm6871, Slit2, Wnt5a, Zbtb34, Asf1b, Gprc5a, Ccdc170, Rab4b, Acadm, B3gnt8, Ppp1r13l, Plod1,
Des, Rpl12, Wscd1, Ube4b, Rnaset2b, Lamc1, B230307C23Rik, Wrap53, Mllt6, Gm28557, Kctd18, Dynlt2b, Kcns1, Grin2a, Tmem231, Tmem63b, Ndufa3, Gask1a, Syngr4, Plekhh1, Arhgef25, Cacnb3, Sdf2, Lypd6, Ccnl1,
Pik3c2a, Rora, Pwp2, Agrn, Vkorc1, Mpp1, Ptgs1, Metrnl, Mknk1, Tbc1d22b, Gpbp1, Hoxc5, Zbtb49, Tgif1, Tmem131l, Ccdc43, Nrip1, Abraxas2, Syt15, Trim3, Rbp7, Dis3, Ankrd42, Kif3a, Gldc,
Ppfibp1, Nell1, Trim6, Gm10775, Dap, Gfpt2, Kmt5a, Dock6, Msrb3, Tdrkh, St7, Sec22b, Fbxw2, Pea15a, Peds1, Snca, Lmo1, Tomm34, Ptch2, Prodh2, Noct, Axin1, Shisa9, Tmem60, Creld1,
Tbc1d5, Ajm1, Tmem63c, Tstd3, Nol12, Stk17b, Tbc1d9b, Lsg1, Lig1, Mboat1, Ivd, Apba1, Slc61a1, Oplah, Obscn, Eif2b5, Map1lc3b, Phactr4, Cd24a, Prr23a3, Gjb2, Dnajc11, Spata32, Blmh, Atp5pf,
Actn3, Btaf1, Arrdc3, Gsap, Ptpn1, Rnf182, Susd6, Mapk9, Rpl6, Parvg, Rpl14, Tbx1, Trpm2, Yap1, Slc25a20, Slc17a6, Tnik, Ptpn4, Mthfr, Zfp65, Tdrd5, Sgsm3, Gamt, Nav1, Antxr1,
B4galnt2, Poc5, Mtus1, Cenpo, Stat6, Pacrgl, Zfp551, Zfp69, Dnaja4, Tpd52, Vwa1, Srsf5, Kif9, Smg6, Dstyk, Cyp4v3, Kcnip2, Cep126, Trappc2l, Sycp2, Ascc2, Slc20a1, Mllt1, Mettl27, Dscam,
Ndrg2, Abtb2, Aftph, Rfx5, Sigmar1, Psmd13, Rbm20, Wnt2, Kcnh7, Ggcx, Pigb, Ercc6l2, Esrra, Gsx2, Dhx35, Inpp5e, Marcksl1, Piwil2, Echs1, Arpc1b, Tgfbi, Isoc2a, Trim56, Sertad3, Klhl25,
Oaf, Cpped1, Flvcr1, Scnn1a, Galt, Vps26c, Pcdhgb6, Crkl, Trir, Hmmr, Unc5b, Zfp119a, Cnbp, 4933427D14Rik, Foxb1, Phgdh, Plekhf1, Pafah1b1, Pitx2, Slc39a9, Arnt2, Dna2, Dffa, Cdc25a, Arl5c,
Vps37c, Cdk13, Afg3l1, Sdf2l1, Camkmt, Pfkfb3, Kptn, Gm10699, Btg3, Trnt1, Plcl2, Rps25, Prr18, Zfp963, Shcbp1l, Sapcd2, Spata17, Twnk, Mmp17, Nr5a1, Edar

Transcription factor: Epop (elongin BC and polycomb repressive complex 2 associated protein)
